Disease: leukocyte adhesion deficiency 1
Species: Homo sapiens
Database: GenCC gene-disease validity submissions
Identifier: MONDO:0007293

Genes (1):
- ITGB2 (integrin subunit beta 2): definitive (autosomal recessive, Ambry Genetics); strong (autosomal recessive, Labcorp Genetics (formerly Invitae)) PMID:3078709 PMID:22134107; strong (autosomal recessive, Laboratory for Molecular Medicine); supportive (autosomal recessive, Orphanet); 1 more
